Organism: Escherichia coli K-12
Source: Gene Ontology annotations
Aspect: biological process
Evidence codes: EXP inferred from experiment; IDA direct assay

Genes annotated directly (2):
- csgB (curlin, minor subunit): involved in, EXP PMID:22493266; IDA PMID:22493266
- curlin: involved in, IDA PMID:17164238

GO term: regulation of amyloid fibril formation
Any process that modulates the frequency, rate or extent of amyloid fibril formation.
Identifier: GO:1905906
Parent terms: is a regulation of protein metabolic process; is a regulation of supramolecular fiber organization
Regulates: regulates amyloid fibril formation
